Organism: Homo sapiens
Source: Enrichr library Jensen DISEASES
Set type: genes associated with a disease
Resource: http://diseases.jensenlab.org/

Genes (16):
- ASIC3 (acid sensing ion channel subunit 3)
- COMT (catechol-O-methyltransferase)
- COQ10B (coenzyme Q10B)
- CRH (corticotropin releasing hormone)
- GZMB (granzyme B)
- HTR3A (5-hydroxytryptamine receptor 3A)
- LAPTM4A (lysosomal protein transmembrane 4 alpha)
- NCAM1 (neural cell adhesion molecule 1)
- NPS (neuropeptide S)
- PRSS16 (serine protease 16)
- RHOJ (ras homolog family member J)
- SERPINA1 (serpin family A member 1)
- SIK1 (salt inducible kinase 1)
- TAC1 (tachykinin precursor 1)
- TIA1 (TIA1 cytotoxic granule associated RNA binding protein)
- TNFRSF8 (TNF receptor superfamily member 8)

Set: Fibromyalgia
